Organism: Homo sapiens
Source: miEAA, miRTarBase mature

microRNAs (2):
hsa-miR-16-5p, hsa-miR-30a-5p

microRNA set: PTRH1
